Organism: Homo sapiens
Source: Enrichr library COVID-19 Related Gene Sets 2021
Set type: gene sets from coronavirus studies: infection signatures, host interactors and screen hits
Resource: https://maayanlab.cloud/covid19/

Genes (460):
ABHD12, ABHD5, ACOT7, ADARB1, ADIPOR1, ADK, ADORA2B, AGPAT1, AK5, AK9, ALMS1, AMD1, ANKRD2, ANO9, ANP32B, APBB1, APBB2, APBB3, APC2, ARHGAP39, ARVCF, ATG13, ATG9A, ATG9B, ATOSA,
ATP2A3, ATP7A, B3GALNT1, BACH2, BAD, BAIAP3, BANP, BASP1, BBC3, BCAP29, BCAR3, BDKRB2, BNIPL, BPI, BRI3BP, BTF3L4, BTG1, CA3, CA8, CAMK1D, CAMK2G, CAMK4, CASS4, CBX7, CCDC125,
CCDC28A, CCL5, CCNG2, CCR3, CD1B, CD244, CD300LB, CD46, CD84, CD96, CDC42BPG, CDC7, CDH23, CDIPT, CDK19, CDKL2, CEACAM8, CELA2A, CENPT, CEP120, CEP72, CETP, CHAC2, CHCHD4, CHIC2,
CHRNG, CHST2, CLEC4E, CLEC9A, CLIP1, CLK4, CLTB, CNNM3, CNR2, CNST, COL11A1, COL15A1, COL18A1, CORO6, CPD, CREBL2, CREG2, CTSF, CTSK, CXCL6, CXXC5, CYB561D1, CYB5R1, CYB5R5, CYBRD1,
DACT1, DBNDD1, DCAF8, DDIT4, DDX11, DENND3, DEPDC7, DGAT2, DHRS7, DHX40, DMPK, DNAAF2, DNAJA4, DNASE1L3, DPEP2, DRC12, DRC8, DSTYK, EEF1G, EEF2, EFCAB12, EGLN1, EIF3G, EIF4B, ELMOD3,
ELOVL5, ENDOG, ETV2, EYA3, FAM107B, FAM110C, FAM167B, FAM222A, FANCG, FAR2, FBLN5, FBP1, FBXL16, FBXO46, FBXW7, FCER1A, FCRL6, FCRLB, FMNL3, FNBP1L, FOS, FOXD1, FOXD2, FURIN, FUZ,
GADD45G, GAL3ST4, GALNT1, GGH, GLIPR1, GLIS3, GLT8D1, GMCL1, GNG2, GNL1, GOLPH3L, GPC2, GPR135, GPR15, GPR27, GPR68, GPRIN3, GRAP, GTF3C5, GZMA, GZMK, HCAR2, HDAC5, HEBP2, HECW2,
HERC1, HERPUD1, HEXIM1, HEXIM2, HIC2, HIGD2A, HMGB1, HOMER3, HOPX, HOXB7, HRK, HSD11B1L, HTRA2, IFT57, IGF1R, IL16, IL1R1, IL1R2, IL27RA, IL33R, IL7R, INTS12, IRS2, ITLN1, ITPRIP,
IVNS1ABP, JUN, KATNBL1, KAZN, KBTBD7, KCNAB3, KCNJ14, KCTD12, KCTD21, KCTD7, KIF21B, KIT, KLHL2, KLHL22, KLRB1, KRT18, KRT222, LEMD3, LIPN, LMBR1, LMNA, LRRC4, LRRC70, LRRC8A, LSM11,
LTB, LY9, MACROD1, MAGEF1, MAGEH1, MAP3K14, MAP3K15, MATK, MLLT3, MME, MMP10, MOGS, MOK, MPP7, MPZL3, MRPS6, MUC12, MXI1, MXRA7, MYB, MZT2B, NAP1L5, NCR3, NEIL1, NEK6,
NFASC, NGRN, NMNAT3, NOXA1, NSA2, NT5M, NTRK1, NUCB2, OGFRL1, OLIG1, OPHN1, ORM1, ORMDL1, OSBPL2, PAGR1, PARD6A, PAWR, PDE3B, PDE4D, PDE6H, PDK2, PDK3, PDLIM1, PDP2, PELI2,
PET100, PEX6, PHACTR1, PHF12, PHKA2, PHOSPHO1, PIGH, PIK3CB, PIK3IP1, PITPNC1, PLCB2, PLEKHA1, PLEKHM3, PLK3, POLE, POLR2D, PPARA, PPP1R12B, PPP1R2, PPP1R35, PPP1R3F, PPT2, PRDM8, PRKAR2A, PROK2,
PRPF38A, PRPSAP1, PRR5L, PRR7, PRSS57, PSRC1, PTAFR, PTAR1, PTGS2, PTOV1, PTTG1IP, PWWP2A, QPCT, RAF1, RALGDS, RASD1, RBL2, RFTN1, RGCC, RGS2, RHOB, RNF103, RNF113A, RNF125, RNF167,
ROM1, ROPN1L, RORA, RPL13A, RPL27A, RPL38, RPRD1A, RPS18, RPS3, RRAGD, RWDD3, RYBP, S100A1, S100A3, S1PR1, S1PR4, SAMD8, SAP25, SENP3, SERPINE2, SESN1, SESN2, SGK1, SH2D6, SIRAL2,
SKAP1, SLC16A7, SLC19A1, SLC25A16, SLC25A29, SLC25A51, SLC27A5, SLC28A3, SLC35E1, SLC39A6, SLC44A2, SLC4A7, SLC5A3, SLC7A11, SLMAP, SMPD2, SNAP23, SNPH, SNTB2, SORL1, SOX4, SP6, SPATA6L, SPATA7, SPNS3,
SPON1, SPP1, SPSB3, SRPK2, ST6GALNAC2, STEAP4, STMN1, STUB1, SULF2, SYTL1, SYTL2, TACC1, TAS1R3, TBXAS1, TC2N, TCP11L2, TCTN1, TEX2, TGFBR1, TGFBR3, TGIF1, TICRR, TIGD3, TKTL1, TMCC1,
TMEM120A, TMEM175, TMEM177, TMEM204, TMEM216, TMEM25, TMEM39A, TMEM39B, TMEM71, TMEM81, TMSB15B, TNNI2, TNPO1, TNS1, TP53I13, TP53INP1, TPCN1, TPST1, TRAIP, TRIM2, TRMT112, TSPAN32, TTC24, TUBA1A, UBALD1,
UBXN2A, UIMC1, ULK1, USP28, VKORC1, VPS37B, VSIG1, WBP1L, WDFY2, WDR26, WIF1, WIPI2, WNK2, XYLT1, YPEL1, ZBED4, ZBTB48, ZNF141, ZNF175, ZNF335, ZNF395, ZNF540, ZNF555, ZNF608, ZNF615,
ZNF671, ZNF771, ZNF8, ZNF830, ZNF843, ZNF853, ZNF862, ZRANB1, ZSCAN18, ZZEF1

Gene list: Top 500 down genes for SARS-CoV-2 infection in Rhesus macaques at Group 2 dose in PBMCs at 2 DPI from GSE156701
Study: GSE156701
